Organism: Homo sapiens
Source: Enrichr library WikiPathways 2024 Human
Set type: genes taking part in a curated pathway
Resource: https://www.wikipathways.org/

Genes (9):
- LDHA (lactate dehydrogenase A)
- GPD1 (glycerol-3-phosphate dehydrogenase 1)
- CD36 (CD36 molecule (CD36 blood group))
- SLC2A1 (solute carrier family 2 member 1)
- GAPDH (glyceraldehyde-3-phosphate dehydrogenase)
- PPARG (peroxisome proliferator activated receptor gamma)
- GPAT3 (glycerol-3-phosphate acyltransferase 3)
- HIF1A (hypoxia inducible factor 1 subunit alpha)
- TPI1 (triosephosphate isomerase 1)

Gene list: HIF1A And PPARG In Cardiac Hypertropthy WP2456
